Gene list: vulval cell(WBbt:0004448)
Species: Caenorhabditis elegans
Database: WormEnrichr library Anatomic Associations WormBase 2018
Set type: genes associated with an anatomical structure

Genes (29):
- alx-1 (Apoptosis-linked gene 2-interacting protein X 1)
- cdf-1 (Cation diffusion facilitator family protein 1;Zinc transporter 1)
- ceh-20 (Homeobox protein ceh-20)
- cki-2 (Cyclin-dependent kinase inhibitor domain-containing protein)
- cwn-2 (Protein Wnt-2)
- dab-1 (PID domain-containing protein)
- daf-12 (Nuclear hormone receptor HR3;Nuclear hormone receptor family member daf-12)
- ddb-1 (DNA damage-binding protein 1)
- dep-1 (Receptor-type tyrosine-protein phosphatase dep-1)
- dre-1 (F-box domain-containing protein;F-box protein dre-1)
- ect-2 (Protein ECT2)
- egl-17 (uncharacterized protein)
- egl-18 (Putative transcription factor egl-18)
- eor-1 (C2H2-type domain-containing protein;Zinc finger protein)
- eor-2 (EOR-2)
- eps-8 (SAM domain-containing protein;SH3 domain-containing protein)
- let-765 (Protein strawberry notch homolog)
- lin-12 (lin-12/Notch intracellular domain)
- lin-17 (Frizzled-4)
- lin-36 (Protein lin-36)
- mab-5 (Homeobox protein mab-5)
- mir-84 (ncRNA)
- mom-2 (Protein mom-2)
- plx-1 (Sema domain-containing protein)
- sel-2 (Putative neurobeachin homolog)
- smp-1 (Sema domain-containing protein;Semaphorin-1A)
- sur-2 (Mediator of RNA polymerase II transcription subunit 23)
- vang-1 (Vang-like protein)
- W05B10.4 (Ras-associating domain-containing protein)
